WP334 GPCRs Class B Secretin like
Homo sapiens, miEAA, miRWalk Pathways mature

microRNAs (17):
- hsa-miR-103a-3p
- hsa-miR-335-5p
- hsa-miR-21-5p
- hsa-let-7i-5p
- hsa-let-7b-5p
- hsa-miR-221-3p
- hsa-miR-18a-3p
- hsa-miR-19b-3p
- hsa-miR-124-3p
- hsa-miR-328-3p
- hsa-miR-484
- hsa-miR-98-5p
- hsa-miR-26b-5p
- hsa-miR-455-3p
- hsa-miR-20a-5p
- hsa-miR-148b-3p
- hsa-miR-16-5p
